GO term: muscle system process
Species: Drosophila melanogaster
Database: Gene Ontology annotations
Description: An organ system process carried out at the level of a muscle. Muscle tissue is composed of contractile cells or fibers.
Identifier: GO:0003012
Parent terms: is a system process
Child terms with annotated genes: muscle contraction (18); muscle adaptation (1)
Aspect: biological process
Evidence codes: IEP expression pattern; IGI genetic interaction; IMP mutant phenotype

Genes annotated directly (5):
- CG6972 (uncharacterized protein): involved in, IEP PMID:16415344; IGI with Mhc PMID:16415344
- Fhos (Formin homology 2 domain containing): involved in, IEP PMID:16415344; IGI with Mhc PMID:16415344
- Mlc2 (Myosin light chain 2): involved in, IMP PMID:12222828
- Neurochondrin (neurochondrin): involved in, IEP PMID:16415344; IGI with Mhc PMID:16415344
- Sclp (sclp): involved in, IEP PMID:16415344; IGI with Mhc PMID:16415344

Further genes annotated to more specific terms (19):
- Ca-alpha1D (Ca[2+]-channel protein alpha[[1]] subunit D)
- CG2121 (uncharacterized protein)
- Chd64 (Chd64)
- Eaat1 (Excitatory amino acid transporter 1)
- fln (flightin)
- KCNQ (KCNQ potassium channel)
- Mhc (Myosin heavy chain)
- Mlc1 (Myosin alkali light chain 1)
- Mp (Multiplexin)
- Pkd2 (Polycystic kidney disease 2)
- RyR (Ryanodine receptor)
- Stacl (Stac-like)
- Tm1 (Tropomyosin 1)
- Tm2 (Tropomyosin 2)
- tmod (tropomodulin)
- tn (thin)
- up (upheld)
- wupA (wings up A)
- zip (zipper)
